Organism: Homo sapiens
Source: Human Phenotype Ontology gene annotations

Genes with this phenotype in their diseases (14):
- ACVRL1 (activin A receptor like type 1): Hereditary hemorrhagic telangiectasia (ORPHA:774, very frequent)
- ATM (ATM serine/threonine kinase): Ataxia-telangiectasia (ORPHA:100, very frequent)
- CAV1 (caveolin 1): Limited cutaneous systemic sclerosis (ORPHA:220402, frequent)
- CCN2 (cellular communication network factor 2): Limited cutaneous systemic sclerosis (ORPHA:220402, frequent)
- CCR6 (C-C motif chemokine receptor 6): Limited cutaneous systemic sclerosis (ORPHA:220402, frequent)
- ENG (endoglin): Hereditary hemorrhagic telangiectasia (ORPHA:774, very frequent)
- GDF2 (growth differentiation factor 2): Hereditary hemorrhagic telangiectasia (ORPHA:774, very frequent)
- GLA (galactosidase alpha): Fabry disease (ORPHA:324, very frequent)
- HLA-DRB1 (major histocompatibility complex, class II, DR beta 1): Limited cutaneous systemic sclerosis (ORPHA:220402, frequent)
- IRF5 (interferon regulatory factor 5): Limited cutaneous systemic sclerosis (ORPHA:220402, frequent)
- KIAA0319L (KIAA0319 like): Limited cutaneous systemic sclerosis (ORPHA:220402, frequent)
- LBR (lamin B receptor): Reynolds syndrome (ORPHA:779, frequent)
- PTEN (phosphatase and tensin homolog): Cowden syndrome (ORPHA:201, frequent)
- SMAD4 (SMAD family member 4): Hereditary hemorrhagic telangiectasia (ORPHA:774, very frequent)

Further genes annotated to more specific terms (20):
- PCNA (proliferating cell nuclear antigen)
- RNF168 (ring finger protein 168)
- SETX (senataxin)
- LIG1 (DNA ligase 1)
- XPA (XPA, DNA damage recognition and repair factor)
- ERCC2 (ERCC excision repair 2, TFIIH core complex helicase subunit)
- ERCC5 (ERCC excision repair 5, endonuclease)
- DDB2 (damage specific DNA binding protein 2)
- ERCC3 (ERCC excision repair 3, TFIIH core complex helicase subunit)
- MASP1 (MBL associated serine protease 1)
- CTSA (cathepsin A)
- SASH1 (SAM and SH3 domain containing 1)
- GNAQ (G protein subunit alpha q)
- XPC (XPC complex subunit, DNA damage recognition and repair factor)
- PEX6 (peroxisomal biogenesis factor 6)
- LRRC8C (leucine rich repeat containing 8 VRAC subunit C)
- ERCC4 (ERCC excision repair 4, endonuclease catalytic subunit)
- NBN (nibrin)
- CTC1 (CST telomere replication complex component 1)
- NAGA (alpha-N-acetylgalactosaminidase)

Phenotype: Mucosal telangiectasiae
Telangiectasia of the mucosa, the mucous membranes which are involved in absorption and secretion that line cavities that are exposed to the external environment and internal organs.
Identifier: HP:0100579
Parent terms: is a Telangiectasia
Child terms with annotated genes: Oral cavity telangiectasia (6); Nasal mucosa telangiectasia (4); Conjunctival telangiectasia (23); Gastrointestinal telangiectasia (4)
